fumarate metabolic process
Homo sapiens, Gene Ontology annotations

The chemical reactions and pathways involving fumarate, the anion of trans-1,2-ethenedicarboxylic acid, the diastereoisomer of maleate. It is a key intermediate in metabolism and is formed in the TCA cycle from succinate and converted into malate.

Identifier: GO:0006106
Synonyms: fumarate metabolism
Parent terms: is a dicarboxylic acid metabolic process
Aspect: biological process
Evidence codes: IBA biological aspect of ancestor; IDA direct assay; IEA electronic annotation; TAS traceable author statement

Genes annotated directly (1):
- FH (fumarate hydratase): involved in, IDA PMID:26237645; IDA PMID:30718813; IDA PMID:30761759; TAS PMID:8200987; 2 more
